# xenobiotic transport across blood-nerve barrier

Organism: Mus musculus
Source: Gene Ontology annotations
Aspect: biological process
Evidence codes: IEA electronic annotation; ISO sequence orthology

The directed movement of a xenobiotic through the blood-nerve barrier.

Genes annotated directly (1):
- Cldn1 (claudin 1): involved in, ISO; IEA

Identifier: GO:0061772
Synonyms: drug transport across perineurial barrier
Parent terms: is a xenobiotic transport
